Organism: Aspergillus nidulans FGSC A4
Source: Gene Ontology annotations
Aspect: molecular function
Evidence codes: IBA biological aspect of ancestor; ISS sequence or structural similarity

Genes annotated directly (2):
- dph3 (CSL family zinc fnger-containing protein): enables, ISS
- ANIA_01986 (ferroxidase): enables, IBA

GO term: iron chaperone activity
Directly binding to and delivering iron ions to a target protein.
Identifier: GO:0034986
Synonyms: iron carrier activity
Parent terms: is a metallochaperone activity
